Immune cell:Undefined
Homo sapiens, Enrichr library CellMarker Augmented 2021

Set type: marker genes of a cell type
Resource: http://biocc.hrbmu.edu.cn/CellMarker/

Genes (33):
ITGAM, CCR5, ITGAL, CD3D, CD5, CD52, SPN, FCGR2A, SLAMF6, FCGR2B, ICAM3, CD86, CD96, CD69, CD2, CD48, PTPRC, LAIR1, SIGLEC5, CD6, SLAMF7, CD3E, CD3G, CD4, CCR8,
CD53, LY9, ITGB2, CD28, CD7, LILRB3, SIRPG, FCGR2C
